GO term: Dom34-Hbs1 complex
Species: Schizosaccharomyces pombe
Database: Gene Ontology annotations
Description: A protein complex consisting of one subunit known as Dom34 or Pelota that has similarity to translation termination factor eRF1, and another subunit, Hbs1, that is a GTPase with similarity to translation termination factor eRF3. The Dom34-Hbs1 complex has a role in cotranslational mRNA quality control by promoting ribosomal subunit dissociation and peptidyl-tRNA release when translation is stalled, facilitating no-go decay and nonstop decay.
Identifier: GO:1990533
Synonyms: Dom34:Hbs1 complex
Parent terms: is a protein-containing complex
Aspect: cellular component
Evidence codes: IBA biological aspect of ancestor; IDA direct assay; IEA electronic annotation; IPI physical interaction

Genes annotated directly (2):
- dom34 (translation release factor eRF1 family protein): part of, IDA PMID:20890290; IPI PMID:20890290; IBA; IEA
- hbs1 (translation release factor complex GTPase subunit): part of, IDA PMID:20890290; IPI PMID:20890290; IEA
